Organism: Homo sapiens
Source: Enrichr library BioPlex 2017
Set type: proteins that physically interact with the named protein or belong to its complex
Resource: http://bioplex.hms.harvard.edu/

Genes (12):
VAPB BTN2A1 VAPA LRRC46 LRRTM1 FKBP6 PCDHB16 SERPINB2 BTNL8 PCDHGA5 CDH5 ZNRF4

Gene set: OSBP
